Granulomatous Disease, Chronic
Homo sapiens, Comparative Toxicogenomics Database

Identifier: MESH:D006105

Marker or mechanism genes (3):
- CYBB (cytochrome b-245 beta chain): PMID 11045425, 11122248, 11498749
- G6PD (glucose-6-phosphate dehydrogenase): PMID 4125296
- CYBA (cytochrome b-245 alpha chain): PMID 2243141

Therapeutic target genes (1):
- CYBB (cytochrome b-245 beta chain): PMID 11045425, 11122248, 11498749
